oxidized purine nucleobase lesion DNA N-glycosylase activity (GO:0008534)
Homo sapiens, miEAA, GO Annotations indirect mature

microRNAs (15):
- hsa-miR-92a-3p
- hsa-miR-6825-5p
- hsa-miR-4728-5p
- hsa-miR-615-3p
- hsa-miR-5092
- hsa-miR-124-3p
- hsa-miR-6785-5p
- hsa-miR-149-3p
- hsa-miR-6783-5p
- hsa-miR-1178-5p
- hsa-miR-6824-5p
- hsa-miR-16-5p
- hsa-miR-1260b
- hsa-miR-6883-5p
- hsa-miR-93-5p
